RBPJ (Homo sapiens): relations recorded in curated interaction databases

RBPJ interacts with ADAR (IntAct/BioGRID) [PMID 25609649]; ADIPOQ (BIND) [PMID 15546612]; ADNP (BioGRID) [PMID 25609649]; ALX4 (IntAct/BioGRID) [PMID 25609649]; APP (BioGRID) [PMID 21832049]; AR (BioGRID) [PMID 33640491]; ARID3B (IntAct/BioGRID) [PMID 25609649, 36129980]; ARPC4 (BIND) [PMID 15546612]; ATF1 (BioGRID) [PMID 36129980]; ATG3 (BioGRID) [PMID 36129980]; ATXN1 (IntAct) [PMID 21475249]; ATXN1L (IntAct) [PMID 21475249]; BCL6B (BioGRID) [PMID 22279058]; BEND3 (BioGRID) [PMID 33961781]; BEND6 (IntAct) [PMID 23571214]; BRD2 (BioGRID) [PMID 36129980]; CAMK2D (IntAct/BioGRID) [PMID 28514442, 33961781]; CAMK4 (BioGRID) [PMID 23103515]; CAMSAP1 (IntAct/BioGRID) [PMID 25609649]; CBX1 (BioGRID) [PMID 36129980]; CBX3 (BioGRID) [PMID 36129980]; CBX5 (BioGRID) [PMID 36129980]; CCDC14 (BIND) [PMID 15546612]; CCL1 (IntAct) [PMID 33179750]; CCL27 (IntAct) [PMID 33179750].
RBPJ interacts with CCL3L1 (IntAct) [PMID 33179750]; CCL3L3 (IntAct) [PMID 33179750]; CCND1 (BioGRID) [PMID 35831314]; CCNF (BioGRID) [PMID 30254149]; CD6 (BioGRID) [PMID 33961781]; CDC27 (IntAct/BioGRID) [PMID 25609649]; CDH4 (BioGRID) [PMID 36129980]; CDK7 (BioGRID) [PMID 35831314]; CFDP1 (IntAct/BioGRID) [PMID 25609649]; CGGBP1 (IntAct/BioGRID) [PMID 25609649]; CHAF1A (BioGRID) [PMID 36129980]; CHAF1B (IntAct/BioGRID) [PMID 25609649]; CHD1 (BioGRID) [PMID 36129980]; CHD3 (BioGRID) [PMID 36129980]; CHD4 (IntAct/BioGRID) [PMID 25609649, 36129980]; CHD7 (BioGRID) [PMID 36129980]; CHMP2A (BioGRID) [PMID 36129980]; CHMP4B (BioGRID) [PMID 36129980]; CIC (BioGRID) [PMID 29844126]; CIR1 (IntAct/BioGRID/HPRD) [PMID 9874765]; CLASP2 (BIND) [PMID 15546612]; CLPTM1 (IntAct/BioGRID) [PMID 26496610]; CREBBP (BioGRID) [PMID 35831314]; CREM (IntAct/BioGRID) [PMID 25609649]; CTDSPL (BIND) [PMID 15546612].
RBPJ interacts with CUEDC1 (BioGRID) [PMID 33961781]; CUL1 (IntAct/BioGRID) [PMID 25609649, 36129980]; CUL3 (BioGRID) [PMID 35563538]; CUX1 (IntAct/BioGRID) [PMID 25609649]; CXCL9 (IntAct) [PMID 33179750]; DCAF16 (IntAct/BioGRID) [PMID 26186194, 28514442, 33961781]; DDX24 (IntAct/BioGRID) [PMID 25609649]; DEK (IntAct/BioGRID) [PMID 25609649]; DLX5 (IntAct/BioGRID) [PMID 25609649]; DLX6 (BioGRID) [PMID 36129980]; EIF1AD (BioGRID) [PMID 33961781]; ELAVL1 (BioGRID) [PMID 19322201]; EP300 (BioGRID) [PMID 35831314, 36129980]; EPHA3 (BIND) [PMID 15546612]; ESR2 (BioGRID) [PMID 29509190]; EZH2 (BioGRID) [PMID 27634302]; FANCA (BioGRID) [PMID 19321451]; FANCG (BioGRID) [PMID 19321451]; FBXO42 (IntAct/BioGRID) [PMID 25609649, 26186194, 28514442, 33961781, 36129980]; FHIT (BIND) [PMID 15546612]; FHL1 (BIND/IntAct/BioGRID/HPRD) [PMID 9418910, 14999091, 15710417, 24952875, 25609649, 36129980]; FLII (BioGRID) [PMID 36129980]; FNBP1 (IntAct/BioGRID) [PMID 25609649, 36129980]; FNBP1L (IntAct/BioGRID) [PMID 25609649]; GADD45A (IntAct/BioGRID) [PMID 21900206].
RBPJ interacts with GAP43 (BIND) [PMID 15546612]; GATA3 (BioGRID) [PMID 36129980]; GATA4 (BioGRID) [PMID 36129980]; GATA6 (BioGRID) [PMID 36129980]; GATAD2A (IntAct/BioGRID) [PMID 25609649]; GRHL1 (IntAct) [PMID 35013237]; GSK3B (IntAct/BioGRID) [PMID 21900206]; GTF3C4 (IntAct/BioGRID) [PMID 25609649]; GTF3C5 (IntAct/BioGRID) [PMID 25609649]; H3-3A (BioGRID) [PMID 36089195]; H3-3B (BioGRID) [PMID 36089195]; H3C1 (BioGRID) [PMID 36089195, 36129980]; H3C10 (BioGRID) [PMID 36089195, 36129980]; H3C11 (BioGRID) [PMID 36089195, 36129980]; H3C12 (BioGRID) [PMID 36089195, 36129980]; H3C2 (BioGRID) [PMID 36089195, 36129980]; H3C3 (BioGRID) [PMID 36089195, 36129980]; H3C4 (BioGRID) [PMID 36089195, 36129980]; H3C6 (BioGRID) [PMID 36089195, 36129980]; H3C7 (BioGRID) [PMID 36089195, 36129980]; H3C8 (BioGRID) [PMID 36089195, 36129980]; H4C1 (BioGRID) [PMID 30804502]; H4C11 (BioGRID) [PMID 30804502]; H4C12 (BioGRID) [PMID 30804502]; H4C13 (BioGRID) [PMID 30804502].
RBPJ interacts with H4C14 (BioGRID) [PMID 30804502]; H4C15 (BioGRID) [PMID 30804502]; H4C16 (BioGRID) [PMID 30804502]; H4C2 (BioGRID) [PMID 30804502]; H4C3 (BioGRID) [PMID 30804502]; H4C4 (BioGRID) [PMID 30804502]; H4C5 (BioGRID) [PMID 30804502]; H4C6 (BioGRID) [PMID 30804502]; H4C8 (BioGRID) [PMID 30804502]; H4C9 (BioGRID) [PMID 30804502]; HDAC1 (BioGRID/HPRD) [PMID 9694793, 10364319, 35831314, 36129980]; HDAC2 (IntAct/BioGRID) [PMID 25609649]; HDAC3 (IntAct) [PMID 21475249]; HDGF (BioGRID) [PMID 35831314]; HES1 (BioGRID) [PMID 16682003, 19866488]; HESX1 (BIND) [PMID 15546612]; HEY1 (BioGRID) [PMID 24684754]; HEY2 (BioGRID) [PMID 16682003]; HIF1AN (IntAct) [PMID 21102556]; HMG20B (IntAct/BioGRID) [PMID 25609649, 36129980]; HMGB1 (HPRD) [PMID 11748221]; HNF4A (IntAct/BioGRID) [PMID 35140242]; HNRNPH1 (BioGRID) [PMID 26760575]; HOXA10 (IntAct/BioGRID) [PMID 25609649]; HOXA11 (BioGRID) [PMID 36129980].
RBPJ interacts with HOXA13 (BioGRID) [PMID 36129980]; HOXB9 (IntAct/BioGRID) [PMID 25609649]; HOXC13 (IntAct/BioGRID) [PMID 25609649]; HOXD13 (IntAct/BioGRID) [PMID 25609649]; HSPB1 (IntAct/BioGRID) [PMID 25277244]; IL36B (IntAct) [PMID 33179750]; IMPDH1 (BioGRID) [PMID 36129980]; JMJD1C (IntAct/BioGRID) [PMID 25609649, 36129980]; JMJD6 (BioGRID) [PMID 36129980]; KAT2A (BioGRID) [PMID 10747963]; KAT2B (BioGRID/HPRD) [PMID 10747963]; KAT5 (BioGRID) [PMID 17636029]; KCNAB1 (BIND) [PMID 15546612]; KDM1A (IntAct/BioGRID) [PMID 23022380, 25609649, 36129980]; KDM2A (IntAct/BioGRID) [PMID 25609649]; KDM5A (BioGRID) [PMID 20231316]; KIF2C (IntAct/BioGRID) [PMID 25609649]; KMT2A (BioGRID) [PMID 36129980]; KMT2B (BioGRID) [PMID 36129980]; L3MBTL2 (IntAct/BioGRID) [PMID 25609649, 36129980]; L3MBTL3 (IntAct/BioGRID) [PMID 25609649, 36129980]; LCOR (IntAct/BioGRID) [PMID 26496610]; LDB1 (BioGRID) [PMID 36129980]; LIG3 (BioGRID) [PMID 36129980]; LMNA (BioGRID) [PMID 30419336].
RBPJ interacts with LTF (BIND) [PMID 15546612]; MACROH2A1 (IntAct/BioGRID) [PMID 25609649]; MAML1 (IntAct/DIP/BioGRID/HPRD) [PMID 11997524, 12370315, 12644465, 16530044, 17284587, 19907488 and 12 more]; MAML2 (IntAct/BioGRID) [PMID 12370315, 19995916, 20361945]; MAML3 (IntAct/BioGRID) [PMID 12370315, 19995916, 20361945, 36129980]; MANF (BIND) [PMID 15546612]; MAP7D3 (IntAct/BioGRID) [PMID 25609649]; MAPKAPK3 (BIND) [PMID 15546612]; MBD1 (IntAct/BioGRID) [PMID 25609649]; MBD2 (IntAct/BioGRID) [PMID 25609649, 36129980]; MBD3 (BioGRID) [PMID 36129980]; MECP2 (IntAct/BioGRID) [PMID 16763620, 25609649]; MED23 (IntAct/BioGRID) [PMID 25281560]; MED27 (IntAct/BioGRID) [PMID 21988832]; MEF2D (BioGRID) [PMID 36129980]; MGME1 (BioGRID) [PMID 36129980]; MITF (IntAct) [PMID 24084807]; MKRN2 (BIND/BioGRID) [PMID 15546612, 32460013]; MLH1 (BIND) [PMID 15546612]; MMAB (BioGRID) [PMID 33961781]; MME (BIND) [PMID 15546612]; MTA3 (BioGRID) [PMID 36129980]; MYC (IntAct/BioGRID) [PMID 21150319]; MYH7 (IntAct/BioGRID) [PMID 25609649]; NAA15 (BioGRID) [PMID 36129980].
RBPJ interacts with NACC1 (IntAct/BioGRID) [PMID 25609649]; NCOR1 (HPRD) [PMID 9694793, 19165418]; NCOR2 (IntAct/BioGRID/HPRD) [PMID 9694793, 10713164, 11404076, 11509665, 12374742, 21475249 and 1 more]; NFATC1 (IntAct/BioGRID) [PMID 25609649, 36129980]; NFATC3 (BioGRID) [PMID 36129980]; NFIA (IntAct/BioGRID) [PMID 25609649]; NFIC (IntAct/BioGRID) [PMID 25609649]; NFIX (IntAct/BioGRID) [PMID 25609649]; NKX2-5 (IntAct/BioGRID) [PMID 25609649]; NKX6-1 (IntAct/BioGRID) [PMID 25609649, 36129980]; NONO (BioGRID) [PMID 36129980]; NOTCH1 (IntAct/DIP/BioGRID/HPRD) [PMID 7566092, 8749394, 9111040, 10713164, 11390662, 11511084 and 30 more]; NOTCH2 (IntAct/BioGRID/HPRD) [PMID 9032325, 11518718, 25609649, 26186194, 26496610, 28514442 and 1 more]; NOTCH3 (IntAct/BioGRID/HPRD) [PMID 10433920, 11404076, 11518718, 25356737, 25609649, 26186194 and 2 more]; NOTCH4 (HPRD) [PMID 11518718, 15187023, 18836481]; NR2F2 (IntAct/BioGRID) [PMID 25609649]; NSMF (IntAct/BioGRID) [PMID 28514442, 33961781]; OGT (IntAct/BioGRID) [PMID 25609649, 36129980]; PAF1 (BioGRID) [PMID 36129980]; PATZ1 (IntAct/BioGRID) [PMID 25609649]; PBX1 (IntAct/BioGRID) [PMID 25609649]; PBX2 (BioGRID) [PMID 36129980]; PHF21A (IntAct/BioGRID) [PMID 25609649, 36129980]; PHF8 (IntAct/BioGRID) [PMID 23022380]; PIAS4 (BioGRID) [PMID 36129980].
RBPJ interacts with PITX2 (IntAct/BioGRID) [PMID 25609649]; PNKP (BioGRID) [PMID 36129980]; POLB (BioGRID) [PMID 36129980]; POLR2C (BioGRID) [PMID 34079125]; POLR2L (BioGRID) [PMID 36129980]; POLR3B (BioGRID) [PMID 36129980]; POLR3C (BioGRID) [PMID 36129980]; POLR3E (BioGRID) [PMID 36129980]; POLR3F (BioGRID) [PMID 36129980]; POP1 (IntAct/BioGRID) [PMID 25609649]; POPDC2 (BIND) [PMID 15546612]; PRKN (BioGRID) [PMID 35509820]; PRKRA (BioGRID) [PMID 30967258]; PSIP1 (IntAct/BioGRID) [PMID 25609649]; PTF1A (BioGRID) [PMID 25355311]; PTOV1 (BioGRID) [PMID 24684754]; PTPRG (BIND) [PMID 15546612]; PXK (BIND) [PMID 15546612]; RANGAP1 (IntAct/BioGRID) [PMID 25609649]; RARB (BIND) [PMID 15546612]; RBMS3 (BIND) [PMID 15546612]; RBSN (BIND) [PMID 15546612]; RBX1 (BioGRID) [PMID 36129980]; RCC1 (IntAct/BioGRID) [PMID 25609649]; RCOR1 (BioGRID) [PMID 35831314].
RBPJ interacts with RCOR3 (BioGRID) [PMID 36129980]; RECQL (IntAct/BioGRID) [PMID 25609649]; RHOBTB1 (BioGRID) [PMID 31871319]; RING1 (BioGRID) [PMID 35831314]; RITA1 (IntAct/BioGRID) [PMID 21102556, 25609649, 35701858, 36129980]; RND3 (BioGRID) [PMID 26108681]; RNF20 (IntAct/BioGRID) [PMID 26496610]; RNF7 (BioGRID) [PMID 33961781]; RPA2 (IntAct/BioGRID) [PMID 25609649, 36129980]; RPL23A (BIND) [PMID 15546612]; RPS6KA6 (IntAct/BioGRID) [PMID 21900206]; RTF1 (BioGRID) [PMID 36129980]; RUNX1T1 (BioGRID) [PMID 18332109]; RUNX3 (BioGRID) [PMID 19800882]; SAMD1 (BioGRID) [PMID 25609649]; SART3 (IntAct/BioGRID) [PMID 25609649]; SATB1 (IntAct/BioGRID) [PMID 25609649, 36129980]; SATB2 (IntAct/BioGRID) [PMID 25609649]; SCHIP1 (BIND) [PMID 15546612]; SEPSECS (IntAct/BioGRID) [PMID 25609649]; SFMBT1 (IntAct/BioGRID) [PMID 25609649, 36129980]; SFMBT2 (BioGRID) [PMID 36129980]; SHQ1 (BIND) [PMID 15546612]; SIN3A (BioGRID) [PMID 10644367]; SKP1 (BioGRID) [PMID 36129980].
RBPJ interacts with SMARCA1 (IntAct/BioGRID) [PMID 25609649]; SMARCA4 (IntAct/BioGRID) [PMID 23022380, 36129980]; SMARCA5 (IntAct/BioGRID) [PMID 25609649]; SMARCAD1 (BioGRID) [PMID 36129980]; SMARCAL1 (BioGRID) [PMID 36129980]; SMARCB1 (BioGRID) [PMID 36129980]; SMARCC1 (BioGRID) [PMID 36129980]; SMARCC2 (BioGRID) [PMID 36129980]; SMARCD2 (BioGRID) [PMID 36129980]; SMARCE1 (BioGRID) [PMID 36129980]; SND1 (BioGRID/HPRD) [PMID 7651391, 9874765, 10644367]; SNW1 (IntAct/BioGRID/HPRD) [PMID 10644367, 10713164, 12374742]; SOX7 (IntAct) [PMID 35016035]; SP1 (BioGRID) [PMID 35831314]; SP100 (BioGRID) [PMID 36129980]; SPEN (IntAct/BioGRID/HPRD) [PMID 12374742, 12594956, 18332109, 21102556, 25609649, 26186194 and 4 more]; SPOP (BioGRID) [PMID 28805822]; SSR3 (BIND) [PMID 15546612]; STAU1 (BioGRID) [PMID 30948266]; SUFU (HPRD) [PMID 14611647]; SUZ12 (BioGRID) [PMID 27634302]; TADA3 (BIND) [PMID 15546612]; TARBP2 (BioGRID) [PMID 28174252]; TBP (IntAct/BioGRID) [PMID 25609649]; TBX5 (BioGRID) [PMID 35182466].
RBPJ interacts with TDP1 (BioGRID) [PMID 36129980]; TFAP2A (BioGRID) [PMID 36129980]; TFAP4 (IntAct/BioGRID) [PMID 25609649, 36129980]; TGFBR2 (BIND) [PMID 15546612]; TM4SF4 (BIND) [PMID 15546612]; TOP1 (BioGRID) [PMID 36129980]; TOPBP1 (BIND) [PMID 15546612]; TP53 (IntAct/DIP/BioGRID) [PMID 26302407]; TPM1 (IntAct/BioGRID) [PMID 25609649]; TPM2 (IntAct/BioGRID) [PMID 25609649]; TPT1 (BioGRID) [PMID 36129980]; TPX2 (IntAct/BioGRID) [PMID 25609649]; TREX1 (BIND) [PMID 15546612]; TRIM25 (BioGRID) [PMID 35701858]; TRIM28 (BioGRID) [PMID 36129980]; TRIM67 (BioGRID) [PMID 36215168]; TXNDC5 (IntAct/BioGRID) [PMID 25609649]; UBE2R2 (BioGRID) [PMID 36129980]; USP47 (IntAct/BioGRID) [PMID 25609649, 36129980]; USP7 (IntAct/BioGRID) [PMID 26186194, 28514442]; VHL (BIND) [PMID 15546612]; WDR70 (IntAct/BioGRID) [PMID 25609649, 26186194, 28514442, 33961781]; XPNPEP1 (BioGRID) [PMID 35831314]; XPO1 (BioGRID) [PMID 26673895]; XRCC1 (BioGRID) [PMID 36129980].
RBPJ interacts with XRCC5 (BioGRID) [PMID 36129980]; XRCC6 (BioGRID) [PMID 36129980]; ZBTB10 (IntAct/BioGRID) [PMID 25609649]; ZMIZ1 (BioGRID) [PMID 26522984]; ZMYND11 (IntAct) [PMID 8627785]; ZNF143 (IntAct/BioGRID) [PMID 25609649]; ZNF268 (IntAct/BioGRID) [PMID 25609649, 26186194, 28514442, 33961781]; ZNF384 (BioGRID) [PMID 36129980]; ZNF589 (IntAct/BioGRID) [PMID 26186194, 28514442, 33961781]; ZRANB1 (BioGRID) [PMID 35944360].
RBPJ is in a complex with CCNT1 (CORUM) [PMID 15546612]; CDK7 (CORUM) [PMID 15546612]; CDK8 (CORUM) [PMID 15546612]; CDK9 (CORUM) [PMID 15546612]; CREBBP (CORUM) [PMID 15546612]; CTBP1 (CORUM) [PMID 16287852]; EP300 (CORUM) [PMID 15546612]; FHL1 (CORUM) [PMID 14999091]; HDAC1 (CORUM) [PMID 9694793]; INPP5K (CORUM) [PMID 15546612]; MAML1 (IntAct/CORUM) [PMID 11390662, 11997524, 14681455, 15546612, 16530044, 19907488 and 1 more]; MED1 (CORUM) [PMID 15546612]; NCOR2 (CORUM) [PMID 9694793, 11509665]; NOTCH1 (IntAct/CORUM) [PMID 11390662, 11997524, 12374742, 12913000, 14681455, 15546612 and 3 more]; POLR2A (CORUM) [PMID 15546612]; RBBP8 (CORUM) [PMID 16287852]; RING1 (CORUM) [PMID 14999091]; SNW1 (CORUM) [PMID 11509665]; SPEN (CORUM) [PMID 12374742, 16287852]; SUPT16H (CORUM) [PMID 15546612]; SUPT6H (CORUM) [PMID 15546612]; YY1 (CORUM) [PMID 12913000].